Transcription factor: Ctcf (CCCTC-binding factor) (part 7 of 9)
Species: Mus musculus
Database: UniBind robust binding sites
Method: ChIP-seq peaks with a well-placed motif match, within 1000 bases of a transcription start site; from most of the collection's experiments

Genes with a site, most supported first, continued:
Pspc1, Amer2, Fdft1, Rp1l1, Hmbox1, Ints9, Fzd3, Ephx2, Dpysl2, ENSMUSG00000114621, Nefl, Nkx3-1, Chmp7, Bin3, Gfra2, Lrrc63, Lcp1, Siah3, Gpalpp1, Nufip1, Gm18148, Pou4f1, Rbm26, ENSMUSG00000097903, Ubac2,
ENSMUSG00000102112, Ptger4, Osmr, Cplane1, Lmbrd2, Skp2, Brix1, Rad1, Cdh6, Basp1, Zfp622, Otulin, Gm49233, Ankrd33b, Ropn1l, Gm49208, Cpq, Nipal2, Stk3, Vps13b, Cox6c, Cthrc1, Zfpm2, ENSMUSG00000097232, Ebag9,
Mir1907, Eif3h, Ccn3, Enpp2, Tyw2, Pvt1, ENSMUSG00000098998, Sla, ENSMUSG00000116289, Dennd3, Ly6d, Eef1d, Tigd5, Pycr3, Scrib, Grina, Zfp251, Rbfox2, ENSMUSG00000116162, Foxred2, Tmprss6, Il2rb, Elfn2, Triobp, H1f0,
Gm49544, Gcat, Pla2g6, Ddx17, Cby1, Cbx6, Npcd, Cbx7, ENSMUSG00000105167, Tnrc6b, Sgsm3, Gm49522, ENSMUSG00000103520, Rangap1, Polr3h, Ccdc134, Srebf2, Septin3, Tcf20, Serhl, Mcat, Scube1, Rtl6, Mirlet7c-2, Ttc38,
Gm22818, ENSMUSG00000093831, Pim3, ENSMUSG00000093394, Gm23737, Sbf1, Cimap1b, Syce3, C230037L18Rik, Yaf2, Zcrb1, Pphln1, Tmem117, ENSMUSG00000095638, Vdr, Asb8, Ccdc184, Lmbr1l, Tmbim6, Gpd1, Tmt1a, Gm16031, Krt87, Gm49480, Mir196a-2,
Ppp1r1a, Trap1, Coro7, Nmral1, Hmox2, Anks3, Nagpa, Alg1, ENSMUSG00000083505, Gm49447, Nubp1, Clec16a, Rsl1d1, 2610020C07Rik, Abcc1, Mzt2, Spidr, Pkp2, Mir130b, Slc7a4, Ccdc74a, Scarf2, Fam246a, Dgcr2, Gm20518,
Ccdc188, Zdhhc8, Yeats2, Gm20614, Abcf3, Gm15760, Ece2, Fam131a, Thpo, Chrd, Gm18769, Gm18770, Tmem41a, ENSMUSG00000116625, Gm49624, A230028O05Rik, Wdr53, Fbxo45, Rnf168, Ubxn7, Kalrn, Ildr1, Rabl3, Gtf2e1, Ndufb4,
Timmdc1, Poglut1, Tmem39a, Zdhhc23, Atp6v1a, Atg3, Slc35a5, Plcxd2, Gm8670, Tmem45a, Gm15839, Tbc1d23, Filip1l, Cmss1, St3gal6, Cldnd1, Riox2, Arl6, 4930547E14Rik, Epha6, ENSMUSG00000089685, Htr1f, Cxadr, Ncam2, Mir155hg,
Cyyr1, Tiam1, Cfap298, ENSMUSG00000116607, Olig1, Cbr1b, Ripply3, Dyrk1a, B3galt5, C2cd2, Zbtb21, ENSMUSG00000096780, ENSMUSG00000023809, Prr18, Pde10a, C030013G03Rik, Igf2r, Phf10, Tbp, Ppp2r1a, Gm49761, Zfp820, Zfp995, Zfp943, Zfp942,
Zfp994, Mmp25, Flywch1, Srrm2, Sbp, Ccnf, Pkd1, Tsc2, Nthl1, Hs3st6, Sstr5, Prr35, D630044L22Rik, Arhgdig, Crebrf, Mir3083, Gm18271, Ccdc167, ENSMUSG00000117434, Gm50017, Wdr4, Pknox1, ENSMUSG00000093323, Akap8, Cyp4f17,
Zfp799, Adamts10, Zfp414, Gm20493, Vars1, Gpank1, H2-Q10, Flot1, H2-T5, Gm20478, Trim39, Or2h2c, Tdrd6, Nfkbie, Rsph9, Zfp318, Cul9, Ptk7, Mea1, Klhdc3, Ppp2r5d, Gm20540, Tbc1d5, Zfp119a, Shd,
Mir6977, Znrf4, Ndufa11, Vmac, Crb3, Ralbp1, ENSMUSG00000117335, Gm49937, Gm17097, Tmem200c, Gm38593, Alk, ENSMUSG00000117648, ENSMUSG00000088453, Gm49967, Gm1976, Cul2, Kif5b, ENSMUSG00000117519, Rab18, ENSMUSG00000117356, Usp14, Rock1, ENSMUSG00000084693, Osbpl1a,
Dsc3, Dsg2, Klhl14, Slc25a46, ENSMUSG00000092124, Wdr33, Gm16345, ENSMUSG00000097413, Reep5, Pkd2l2, Nme5, Brd8, Kif20a, Fam53c, Etf1, Hspa9, Snhg4, Prob1, Pfdn1, Wdr55, Taf7, 3222401L13Rik, Pcdhga6, Rbm27, Gm4013,
Dcp2, Mcc, Ythdc2, ENSMUSG00000118074, Tmed7, Eif1a, Cdo1, Srfbp1, Slc27a6, Tcof1, Arsi, Slc6a7, Slc26a2, Il17b, Afap1l1, Napg, Grp, Rax, Lman1, Prelid3a, ENSMUSG00000088659, ENSMUSG00000064706, Acaa2, ENSMUSG00000088689, Gm23119,
Skor2, Ier3ip1, ENSMUSG00000117732, ENSMUSG00000097593, Sall3, Cndp2, Neto1, ENSMUSG00000117948, Socs6, Dok6, Gm45871, Tcirg1, Tbc1d10c, Gm50251, Pold4, Top6bl, Ctsf, Actn3, Zdhhc24, Tmem151a, Fosl1, Fibp, Cfl1, Ovol1, ENSMUSG00000117861,
Kat5, ENSMUSG00000098543, ENSMUSG00000098974, Men1, Kcnk4, Gm18842, Plaat3, Chrm1, Tex54, Gm50131, Fth1, Vwce, Prpf19, Ccdc86, Stx3, Ostf1, Nmrk1, Gm32750, Zfand5, Klf9, Mamdc2, Pgm5, Pum3, Glis3, Slc1a1,
Insl6, Trpd52l3, Gldc, Asah2, Rbp4, Tll2, Loxl4, Pyroxd2, Chuk, Bloc1s2, Pax2, Mrpl43, Twnk, Fgf8, Npm3, Gm15491, Wbp1l, Gm19557, ENSMUSG00000096704, Sorcs1, Gpam, ENSMUSG00000118099, Casp7, Eno4, Cacul1,
ENSMUSG00000092655, Sec61a2, ENSMUSG00000085818, Upf2, Echdc3, Celf2, Gm23608, Gm37975, Il15ra, Fbh1, Pter, Stam, Stamos, Gm24670, Enkur, Thnsl1, Gpr158, Yme1l1, Mastl, Cacna1b, Pnpla7, Mrpl41, Fut7, Paxx, Fbxw5,
Ubac1, Snapc4, Med22, Fam163b, Vav2, Rxra, Gtf3c5, Tsc1, Coq4, Trub2, Kyat1, ENSMUSG00000098794, 1700001O22Rik, Aif1l, ENSMUSG00000094382, Mir3154, Mir199b, Bbln, Naif1, Eeig1, Ttc16, Ptrh1, Ralgps1, Nron, Ggta1,
Mrrf, Rbm18, Gm44291, Gm27197, Psmb7, ENSMUSG00000087164, Cacnb4, Baz2b, ENSMUSG00000086603, Cd302, Tbr1, Scn9a, Gad1os, Hat1, Dlx2, Map3k20, Cdca7, Atp5mc3, Lnpk, ENSMUSG00000087205, Hoxd13, Hoxd3, Hoxd1, 9430019J16Rik, Dnajc10,
Nup35, Clp1, Rtn4rl2, Ssrp1, P2rx3, Or4p19, Or4c110, Fnbp4, Ptpmt1, ENSMUSG00000091037, Pacsin3, Pex16, Cry2, Syt13, Mir129-2, Mir129b, Nat10, Cstf3, Wt1os, Pax6, Elp4, Immp1l, Arl14ep, Kif18a, Gm45346,
Grem1, Arhgap11a, Knstrn, Dnajc17, Zfyve19, Chac1, Spg11, Sord, Gatm, Gm13994, Dtwd1, Fam227b, Usp8, Ncaph, Dusp2, Nphp1, Mtln, Fbln7, Stk35, Cpxm1, Vps16, Pced1a, Ptpra, Oxt, Ubox5,
Fastkd5, Ddrgk1, Dnaaf9, Mir6973b, Rnf24, Prnp, Prn, Tmem230, Pak5, Kif16b, Pcsk2, Pcsk2os1, ENSMUSG00000080711, Snord17, Snx5, Mgme1, Sec23b, Crnkl1, Gm14114, Nxt1, Fkbp1a, ENSMUSG00000087433, Rspo4, Tbc1d20, Zcchc3,
Dusp15, Tm9sf4, Asxl1, 2500004C02Rik, ENSMUSG00000079001, Snta1, Ahcy, ENSMUSG00000109877, Dynlrb1, Mmp24, Eif6, Gm16098, Cpne1, Rbm12, Gm28036, Rbm39, ENSMUSG00000087323, Tgif2, Ndrg3, D630003M21Rik, Ift52, Tox2, Gdap1l1, Rims4, Ywhab,
Wfdc2, Pltp, ENSMUSG00000085274, Gm11475, ENSMUSG00000085914, Gm20431, Peds1, Pard6b, Mocs3, Ctsz, Atp5f1e, Edn3, Taf4, 4921531C22Rik, Gata5, Slco4a1, Col9a3, Tcfl5, ENSMUSG00000087550, Bhlhe23, Lrrcc1, Hps3, Gm37136, Ghsr, Eif5a2,
1700112D23Rik, Phc3, Pik3ca, Gm42693, Mir6378, Mccc1, Mccc1os, Qrfpr, Bbs7, Trpc3, ENSMUSG00000054779, Mgarp, Cog6, Supt20, Rfxap, Mab21l1, Shox2, Mfsd1, Slitrk3, Fnip2, 4930589L23Rik, Gria2, Map9, Plrg1, Dchs2,
ENSMUSG00000074513, Cd1d1, Etv3l, Arhgef11, ENSMUSG00000093230, Mir3093, Mir9-1, Glmp, Smg5, Sema4a, Mtx1, Shc1, Pygo2, Chrnb2, Gm16540, Chtop, S100a13, S100a1, S100a10, Gm37001, ENSMUSG00000097515, Tuft1, ENSMUSG00000085250, Psmb4, Vps72,
C920021L13Rik, Ciart, Plekho1, Otud7b, H2ac19, H3c15, Gm20632, ENSMUSG00000106587, H2ac18, Gm20634, ENSMUSG00000105610, ENSMUSG00000097539, ENSMUSG00000097041, ENSMUSG00000064796, Terc, Prkab2, Gm5544, Notch2, ENSMUSG00000085121, Gm43120, Ttf2, Gm42538, Vangl1, ENSMUSG00000089916, Trim33,
Dclre1b, Ap4b1, Gm43064, Wnt2b, Lamtor5, Alx3, Amigo1, Psrc1, Gm12522, Amy1, Dph5, A930005H10Rik, Extl2, Slc30a7, Plppr4, ENSMUSG00000097311, Arsj, Gm43009, Larp7, Zgrf1, Elovl6, Gm35986, Rpl34, Gm42997, Lef1os1,
Hadh, Papss1, Dkk2, Aimp1, Tbck, Gm42872, Cenpe, Manba, Ppp3ca, Ddit4l, H2az1, ENSMUSG00000105676, Gm43162, Gtf2b, Col24a1, Ddah1, Mcoln2, Ctbs, Gm43468, Gipc2, ENSMUSG00000097293, Usp33, Bpnt2, Ubxn2b, Ca8,
Trp53inp1, Gm11831, Gm11837, Osgin2, Mmp16, Wwp1, Usp45, Faxc, Epha7, Ube2j1, 4933421O10Rik, Gabrr1, Rngtt, Gm11934, Mir8118, C9orf72, ENSMUSG00000084828, Ndufb6, Mir3094, Nol6, Ubap1, Kif24, Nudt2, Enho, Gm12406,
Dnajb5, ENSMUSG00000087142, Msmp, Reck, Melk, Gm12455, Zbtb5, 1700055D18Rik, Slc25a51, ENSMUSG00000083685, Ncbp1, Tstd2, Xpa, Gabbr2, Anks6, Galnt12, Col15a1, ENSMUSG00000087500, Tgfbr1, Stx17, Tmeff1, Plppr1, Frrs1l, Hsdl2, Akna,
Trim32, Astn2, Cdk5rap2, C630043F03Rik, Dmac1, Snapc3, Gm12421, Plin2, Focad, Mtap, Dmrta1, Caap1, Tm2d1, Pgm1, Jak1, Gm12709, Gm12722, Usp24, Cyb5rl, Mrpl37, Gm12802, Magoh, Gpx7, Rab3b, Nrdc,
ENSMUSG00000085256, Dmrta2, Agbl4, Spata6, Stil, Tal1, Cyp4b1, Btbd19, Tmem53, Armh1, Rnf220, Ccdc24, Atp6v0b, St3gal3, Kdm4a, Med8, Szt2, Svbp, AU022252, ENSMUSG00000085203, Ppih, Frg2f1, Hivep3, Ctps1, Trit1,
Heyl, Macf1, ENSMUSG00000098760, Gnl2, Gm25323, ENSMUSG00000087394, Ago3, Clspn, Psmb2, Tfap2e, Gm24161, Tmem35b, Ccdc28b, Txlna, Tmem39b, Zcchc17, Snrnp40, ENSMUSG00000084105, Snora73a, Snhg3, Phactr4, Atp5if1, Trnp1, Kdf1, Nudc,
Gpn2, Slc30a2, Stmn1, ENSMUSG00000092812, Selenon, Ldlrap1, Tmem50a, Ifnlr1, Srsf10, Pnrc2, Pithd1, Gm13009, Zfp46, Luzp1, Cdc42, ENSMUSG00000070667, Cela3b, Ece1, Eif4g3, Ddost, Gm13030, Akr7a5, Slc66a1, Mrto4, Emc1,
ENSMUSG00000087646, Klhdc7a, Mir2139, ENSMUSG00000048406, Smarca5-ps, Gm13156, Fbxo2, Exosc10, Ube4b, Spsb1, Icmt, Prdm16, Pank4, Rer1, Morn1, Prkcz, Ssu72, Mir7658, ENSMUSG00000104950, Lrrd1, Akap9, Fzd1, Cldn12, Fam237b, Cfap69,
Abcb1a, Grm3, Sema3a, Sema3e, Pclo, Magi2, Slc26a5, A930003O13Rik, Lhfpl3, Gm42948, ENSMUSG00000086697, Gm55896, Klhl7, Galnt11, ENSMUSG00000054116, Gm20432, 1700096K18Rik, Htr5a, Mnx1, Hadha, Hadhb, Selenoi, Drc1, Slc35f6, Mir5625,
Dpysl5, Tmem214, Agbl5, Ost4, Ucn, Krtcap3, Ywhah, Slbp, ENSMUSG00000106834, Cfap99, Gm5553, Fam193a, Tnip2, Bloc1s4, Gm43701, Ppp2r2c, Jakmip1, Msx1, Drd5, Cpeb2, Gm7854, Gm42555, Gm43184, Gm43183, Lgi2,
Wdr19, Lias, Rpl9, Gm42645, Gm43771, Rbm47, Gm26725, Nsun7, Gm43795, Uchl1, Uchl1os, Bend4, ENSMUSG00000097840, ENSMUSG00000106832, ENSMUSG00000085363, Gnpda2, Gabra4, Nfxl1, Ociad2, Spata18, Rasl11b, Fip1l1, Clock, Gm7467, ENSMUSG00000072852,
Ppat, Paics, Mir5098, Adgrl3, Uba6, ENSMUSG00000105246, Gm42911, Npffr2, Gm2602, Cdkl2, Gm2673, Ccdc158, Bmp2k, Gm9484, Fgf5, Bmp3, Tmem150cos, Gm9932, Sec31a, Abraxas1, Gm43514, Gpat3, ENSMUSG00000087611, Ptpn13, Gm43302,
Gbp6, Lrrc8d, Glmn, Rpap2, Dr1, Pde6b, Tmem175, Gak, Dgkq, Gm15446, Pus1, Ulk1, Miat, ENSMUSG00000099010, Tfip11, Grk3, Svop, Usp30, Mmab, Mvk, Trpv4, Srsf9, Fbxo21, ENSMUSG00000088085, Gm26411,
Lhx5, Lhx5as1, Oas1c, Oas1b, Rpl6, Gm26205, Gm42748, Vps29, Rad9b, Fam216a, Gpn3, Anapc5, A930024E05Rik, Tmem120b, Pitpnm2os2, Gm37415, Rilpl2, Scarb1, Tmem132c, Gm43474, Tmem132d, Zfp11, Gm42894, ENSMUSG00000106800, Castor2,
Gm15627, Cldn4, Nsun5, Styxl1, Mdh2, Orai2, Plod3, Znhit1, Ap1s1, Trim56, Muc17, ENSMUSG00000106190, Ache, ENSMUSG00000105408, Mepce, Zscan21, Mblac1, Foxl3, Chst12, Gm43703, Gna12, Slc29a4, Ccz1, Pdap1, Bud31,
Gtf3a, Mtif3, Gsx1, ENSMUSG00000108207, Gm42788, ENSMUSG00000107317, Brca2, Gm26013, Vps50, Calcr, Casd1, Pon2, Pdk4, Slc25a13, Dlx5, Sdhaf3, Gm26774, Rpa3, Umad1, Gm45062, Tmem106b, Mdfic, Tes, Gm15473, Ptprz1,
Rbm28, Flnc, Nrf1, Cep41, Slc35b4, Cald1, Zc3hav1, Klrg2, Clec2l, Tbxas1, Braf, Agk, Wee2, Cntnap2, Krabd3, Gm16630, Zfp467, Tra2a, Npy, Gm8038, Snx10, Skap2, Gm44077, Hotairm1, Hoxa1,
ENSMUSG00000098537, Hoxa2, Hoxa11, ENSMUSG00000086427, ENSMUSG00000098717, ENSMUSG00000098435, Hibadh, Jazf1, Tril, Fkbp14, Gars1, Nt5c3, Herc6, Gprin3, Atoh1, Krcc1, Mir8112, Chmp3, ENSMUSG00000107406, Retsat, Elmod3, Gcfc2, Mrpl19, Gm44287, Ino80b,
1700003E16Rik, Wdr54, Dguok, Nagk, Cyp26b1, Emx1, Sfxn5, Snrpg, Tia1, Aplf, E230015B07Rik, Isy1, Hmces, Gm26636, Rab7, Ruvbl1, Kbtbd12, ENSMUSG00000097693, 1810044D09Rik, Xpc, Lsm3, Ccdc174, Gm44712, Tmf1, Arl6ip5,
Gm20705, Prok2, Shq1, Gm44169, Itpr1, Mtmr14, Camk1, Rpusd3, Atg7, Syn2, ENSMUSG00000097486, Raf1, ENSMUSG00000107994, Marchf8, Gm44957, Gm23527, ENSMUSG00000042087, ENSMUSG00000089115, Cacna2d4, Adipor2, Rad52, ENSMUSG00000097831, B4galnt3, Ccdc77, Kdm5a,
Tuba8, ENSMUSG00000107506, Tpi1, Cops7a, Nop2, Ano2, Kcna1, Tulp3, Gm26770, Foxm1, Nrip2, Gm15862, Gm44000, Ybx3, Smim10l1, Etv6, Ptpro, Strap, ENSMUSG00000085414, ENSMUSG00000108161, Ppfibp1, Ccdc91, ENSMUSG00000072660, Ergic2, 4732416N19Rik,
Bicd1, Tfpt, Prpf31, Cnot3, Leng1, Ppp1r12c, Zfp628, Zfp865, Zfp580, ENSMUSG00000109080, Zfp582, Zfp28, Gm20715, Or2bd2, Zfp773, Zik1, Zfp606, Zscan22, Zfp324, Nop53, ENSMUSG00000093249, Slc8a2, Inafm1, Ccdc9, Sae1,
Gm25815, Pnma8a, Ceacam23, Fosb, Polr1g, Ercc2, A930016O22Rik, Bcam, Gm26600, Bcl3, Zfp180, Zfp108, Plaur, Ethe1, Zfp575, ENSMUSG00000097215, Ceacam10, Erfl, Grik5, Gsk3a, ENSMUSG00000108415, Cyp2a5, Numbl, Shkbp1, Zfp59,
Zfp850, Dyrk1b, Nccrp1, ENSMUSG00000109307, Kcnk6, Catsperg2, Zfp383, Zfp14, Zfp382, 1700020L13Rik, Wdr62, Gramd1a, Garre1, ENSMUSG00000086184, Pepd, Lrp3, Gpatch1, Tshz3, Plekhf1, Zfp719, Klk8, 2310002F09Rik, Josd2, Med25, Irf3,
Bcl2l12, Slc17a7, Pth2, Slc6a16, Trpm4, Fgf21, Fut1, Gm45437, Uevld, Zdhhc13, Htatip2, Fancf, Gm44562, Mphosph10, Mcee, Pcsk6, Gm20684, Aldh1a3, Asb7, Lins1, ENSMUSG00000109329, Nr2f2, Gm44811, Mctp2, Fam174b,
ENSMUSG00000091890, Agbl1, Aen, Kif7, Pex11a, Wdr93, Anpep, ENSMUSG00000077059, Ngrn, Vps33b, Zscan2, Nmb, Sec11a, Ap3b2, Bnc1, ENSMUSG00000052779, ENSMUSG00000109341, Ccdc81, Eed, E230029C05Rik, Rab30, ENSMUSG00000074024, Dgat2, Serpinh1, Inppl1,
Or51h1, Gm45527, Or51a6, Or52a20, Smpd1, Dchs1, Or5p74-ps1, Tub, Rpl27a, Akip1, Nrip3, Dennd5a, Ampd3, B430319F04Rik, Parva, Rassf10, Spon1, Copb1, ENSMUSG00000030664, Sox6, Snord14a, Rps13, Pik3c2a, ENSMUSG00000108461, Nucb2,
Coq7, Knop1, Iqck, Gprc5b, Ldaf1, ENSMUSG00000109445, ENSMUSG00000053081, Usp31, Cacng3, Rbbp6, ENSMUSG00000108452, Lcmt1, Gm27040, Nfatc2ip, Gm45141, Eif3c, Gm25579, Sult1a1, Ypel3, ENSMUSG00000055323, Tlcd3b, Doc2a, Asphd1, Gm44760, Stx4a,
Sec23ip, Gm44672, Plpp4, Plekha1, ENSMUSG00000086108, Gm44623, Acadsb, Ikzf5, Uros, Bccip, Fank1, Adam12, Gm45514, Nkx6-2, Adgra1, Kndc1, Msx3, Bet1l, Ric8a, Sirt3, Psmd13, B4galnt4, Sigirr, Ano9, Rnh1,
Cend1, Ap2a2, Muc2, Lsp1, H19, Mir675, ENSMUSG00000098816, ENSMUSG00000099143, Cdkn1c, Ano1, Fgf3, Saxo5, Stxbp2, Snapc2, ENSMUSG00000087876, Ccl25, Elavl1, Abhd13, Rab20, ENSMUSG00000096957, Tubgcp3, 4931415C17Rik, Grtp1, ENSMUSG00000099338, Tfdp1,
Gas6, Fbxo25, Dlgap2, Xkr5, ENSMUSG00000083218, ENSMUSG00000098476, Ckap2, Thsd1, Smim19, Slc20a2, Gpat4, ENSMUSG00000103925, Golga7, Gm45412, Zmat4, Tacc1, Gm16159, Nsd3, Brf2, Gm45267, Dusp26, Pofut3, Ubxn8, Rbpms, ENSMUSG00000109773,
Sgcz, Mtmr7, Pcm1, Triml1, Sorbs2, Cfap97, Rwdd4a, Trappc11, Dctd, Tenm3, ENSMUSG00000110246, Gm23666, Spcs3, Fbxo8, Cep44, Hand2, Hand2os1, Hmgb2, Msmo1, Marchf1, Gm10033, Zfp869, Zfp963, Atp13a1, Gmip,
Nr2c2ap, Slc25a42, Cope, Ddx49, Uba52, Slc5a5, ENSMUSG00000101854, Gm35256, Nr2f6, Babam1, Bst2, Zfp617, Zfp961, Hsh2d, Klf2, Tmem38a, Sin3b, Rasd2, Gm45285, Tmem184c, Smad1, Anapc10, Abce1, Hhip, Noazfp,
Gm18001, Ptger1, ENSMUSG00000105569, Brme1, Cc2d1a, Gm37352, Trmt1, Rnaseh2a, ENSMUSG00000089213, Zfp423, Nod2, Irx3, ENSMUSG00000046413, Gnao1, Mt1, Psme3ip1, Rspry1, Setd6, Cdh8, A330008L17Rik, Gm22223, Ciao2b, ENSMUSG00000064494, Phaf1, Hsf4,
E2f4, Tsnaxip1, Ranbp10, Cenpt, Esrp2, 1810019D21Rik, Pdf, Cyb5b, Zfhx3, Zfp612, Cmtr2, Aars1, Mlkl, Wdr59, Zfp1, Vat1l, Gm15655, Plcg2, Hsd17b2, A330074K22Rik, ENSMUSG00000098560, Fbxo31, Zcchc14, Slc7a5, ENSMUSG00000074052,
Gm45894, ENSMUSG00000064450, Tubb3, Capn9, Tsnax, A730098A19Rik, Gm45860, Kbtbd3, Aasdhppt, Msantd4, Gria4, Mir5618, Cep126, Pgr, Ccdc82, Mtmr2, Cep57, Gpr83, Med17, Slc36a4, Pin1, Rdh8, Fdx2, Gm49373, Raver1,
ENSMUSG00000086016, ENSMUSG00000111497, S1pr5, Gm48303, Tmed1, Dock6, Zfp872, Zfp599, Gm39307, Anln, Matcap2, Rp9, Gm48330, Glb1l2, Nfrkb, ENSMUSG00000111771, Fli1, Srpra, Foxred1, Ei24, Fez1, Tbrg1, Clmp, Tbcel, ENSMUSG00000111133,
Hinfp, Dpagt1, Gm47205, Gm48719, Fxyd6, Dscaml1, 4833428L15Rik, Usp28, Drd2, Ncam1, Fdx1, Ddx10, Acat1, Slc35f2, Hykk, Chrna3, Gm26868, Imp3, Fam219b, ENSMUSG00000097445, Gm17231, ENSMUSG00000103486, Hcn4, Parp6, ENSMUSG00000095956,
Fem1b, Cln6, Skor1, Tipin, Igdcc3, Gm16218, Mtfmt, Spg21, Gm15563, Gm47110, Ice2, Ccnb2, Sltm, Adam10, Tex9, Lysmd2, Mto1, Gm17324, Eef1a1, Irak1bp1, Phip, Lca5, Ttk, Gm11114, Gm18766,
ENSMUSG00000056031, Me1, A330041J22Rik, Ripply2, 9430037G07Rik, Gm26082, 9330159M07Rik, Gm26611, Zic4, Plscr4, Pls1, Gk5, ENSMUSG00000101615, Rasa2, Nmnat3, Copb2, ENSMUSG00000051074, Mrps22, Gm47199, Dbr1, Sox14, Ppp2r3a, Slco2a1, Uba5, Acad11,
Nudt16, Wdr82, Tex264, Nprl2, Cyb561d2, Tusc2, Sema3b, Slc38a3, Rbm5, Rbm6, Gmppb, Gpx1, Usp19, Impdh2, Slc25a20, Celsr3, Ptpn23, Kif9, Als2cl, Tmie, Stac, Arpp21, AU023762, Pdcd6ip, Gm25059,
Susd5, Crtap, Cmtm7, Tgfbr2, Gm18935, Gm2415, Ctdspl, Gm39456, Ctnnb1, Klhl40, Gm47108, Ccdc13, Snrk, ENSMUSG00000097322, Zfp105, Tmem42, Gm9856, Gm49323, Sacm1l, Ccr9, Slc6a20a, Gm17200, Fyco1, Hdac6, Suv39h1,
Rbm3, Rbm3os, B630019K06Rik, Xk, Elk1, ENSMUSG00000083099, Slc25a43, Gm14541, Steep1, Ube2a, Nkrf, Septin6, Mcts1, Gria3, Thoc2, Apln, Sash3, Gpc4, Mir19b-2, Mir92-2, Mir363, Mir20b, Phf6, Mir322, Mir351,
Mir503, ENSMUSG00000087365, Rtl8a, Slc9a6, Aff2, Gm14705, Hmgb3, Vma21, Cetn2, Nsdhl, Pdzd4, Hcfc1, Fam50a, Slc10a3, Mtcp1, Brcc3, Cmc4, Stard8, Ercc6l, Cited1, Gm14858, Phka1, Slc16a2, Rlim, Zdhhc15,
Magt1, Rps6ka6, Zfp711, Dach2, Diaph2, Tmem35a, Gprasp2, Tceal3, Tmsb15l, Tmsb15b1, Gm15011, Prps1, Nxt2, Acsl4, Trpc5, Rtl4, Maged2, Huwe1, Ribc1, Smc1a, Mageh1, 9530051G07Rik, Gm5396, Gm26960, Sms,
Mbtps2, Map7d2, Adgrg2, Rbbp7, Zrsr2, Siah1b, Egfl6, Tlr7, Prps2, Gm37381, Oprk1, Alkal1, ENSMUSG00000079671, Gm15603, Eya1, Msc, Gm26345, 4930444P10Rik, Gm24176, Gm37906, ENSMUSG00000102093, ENSMUSG00000103001, Prss40, Gm38336, Plekhb2,
Gm19430, Gm38049, Neurl3, Arid5a, Gm37909, ENSMUSG00000106081, ENSMUSG00000087589, Npas2, Gm16894, Il1rl2, ENSMUSG00000053640, ENSMUSG00000101299, Gm28140, Pou3f3, ENSMUSG00000060424, Gm20646, Mrps9, Gpr45, Fhl2, ENSMUSG00000099576, Gm5975, Gtf3c3, ENSMUSG00000094245, Cdk15, Nrp2,
Zdbf2, ENSMUSG00000087561, ENSMUSG00000092705, ENSMUSG00000094214, ENSMUSG00000086836, Cryga, Spag16, ENSMUSG00000101617, 4933417E11Rik, Marchf4, Slc23a3, Gm29253, ENSMUSG00000099204, Glb1l, Stk16, Asic4, Stk11ip, Sgpp2, Acsl3, Utp14b, Fam124b, Gm37932, Rhbdd1, ENSMUSG00000094834, Armc9,
Gm29372, Snorc, Asb18, ENSMUSG00000083064, Gm29100, Gm37600, Or6b2, Gpc1, ENSMUSG00000100781, Aqp12, Kif1a, Agxt, Mab21l4, Ano7, Slco4c1, Panct2, Gm22034, Tmem177, Mgat5, Eif2d, ENSMUSG00000101729, Gm28914, Gm38067, ENSMUSG00000088779, Gm10188,
Klhdc8a, Lrrn2, ENSMUSG00000101102, ENSMUSG00000116158, Gm8596, Lax1, Cyb5r1, Gm15445, Lmod1, ENSMUSG00000054412, Gm37759, Gm26568, 9230116N13Rik, ENSMUSG00000104509, Aspm, ENSMUSG00000095238, Gm25460, Ptgs2, Ptgs2os, ENSMUSG00000100954, ENSMUSG00000079138, Gm29441, Gm37539, Gm38038, Angptl1,
Tnn, Gm22489, Tnfsf4, Gm37638, Fasl, 2810442N19Rik, Dnm3, ENSMUSG00000066752, Gm29500, Nme7, Blzf1, ENSMUSG00000105249, ENSMUSG00000094394, ENSMUSG00000053925, Fcgr2b, Nr1i3, Fcer1g, Dedd, Pfdn2, Nit1, Arhgap30, Tstd1, Gm38053, Gm37280, ENSMUSG00000101746,
Cdc42bpa, ENSMUSG00000104202, ENSMUSG00000103178, ENSMUSG00000102276, Gm16547, Gm8197, Ccdc185, Taf1a, Gm34882, Rrp15, ENSMUSG00000097784, Gm38122, Prox1, Prox1os, Gm28172, Angel2, Pacc1, ENSMUSG00000095504, ENSMUSG00000100872, Traf3ip3, Cr1l, Epm2a, Gm7525, ENSMUSG00000112123, Perp,
9230106D20Rik, ENSMUSG00000111227, Tcf21, ENSMUSG00000112371, Dse, ENSMUSG00000111355, ENSMUSG00000111665, Gm8948, Slc22a16, Mical1, Scml4, Gm48670, Rps19-ps11, Gm47856, Prdm1, ENSMUSG00000077082, D030045P18Rik, Sim1, Rfx6, Zfa-ps, Gm17823, Man1a, Gm16998, Gm36595, Duxf3,
Sh3rf3, Mir6906, Gm20625, Prf1, Supv3l1, 4930507D05Rik, Ddx21, Gm47257, ENSMUSG00000088674, Gm16143, Ctnna3, Reep3, ENSMUSG00000074999, 4930563J15Rik, Arid5b, Fam13c, ENSMUSG00000112273, Gm4797, Upb1, Susd2, Gstt3, Gm20441, Mmp11, ENSMUSG00000082619, LOC139637955,
ENSMUSG00000112612, Pttg1ip, Gm22394, Dnmt3l, Gm30400, Fgf22, Prtn3, ENSMUSG00000111897, Cnn2, Stk11, Fam174c, Mir6911, Pcsk4, Gm15124, Gm15123, ENSMUSG00000084658, Gm29093, Mknk2, Gm17151, ENSMUSG00000083808, Creb3l3, Atcay, Mir3057, Tektip1, Gm16105,
Tle6, Ankrd24, Gm10778, Uqcc6, Gm47245, Gm37908, ENSMUSG00000112418, Gm6653, ENSMUSG00000112406, Washc3, Gm29807, Utp20, Rmst, Lta4h, Gm48126, Gm48882, ENSMUSG00000112316, Gm48427, Ccer1, Dusp6, Gm18409, Rlig1, Gm15666, Ppfia2, Gm23105,
Syt1, Trhde, ENSMUSG00000084865, Taf7l2, Best3, Lrrc10, Gm9002, ENSMUSG00000096357, Gm47958, ENSMUSG00000104443, Gm15910, ENSMUSG00000111926, Mon2, Avil, Mettl1, Eef1akmt3, Slc26a10, Ddit3, ENSMUSG00000092384, LOC139637967, Coxfa4l2, Shmt2, ENSMUSG00000086499, Atp5f1b, Snord59a,
ENSMUSG00000111947, Mip, Gm23241, Slc39a5, ENSMUSG00000094650, Rpl41, Dgka, Ormdl2, Sarnp, Gm24717, 4921536K21Rik, Dusp18, Mir3060, Zmat5, Uqcr10, Pgam2, Pold2, Myl7, Gm11969, Igfbp3, ENSMUSG00000073145, Cobl, Pom121l12, 1700046C09Rik, Gm12039,
ENSMUSG00000083761, Ppp4r3b, ENSMUSG00000086725, Cfap36, Gm23109, Gm12085, Gpr75, Stk10, Gm12111, Gm12120, Foxi1, Tenm2, Gabrb2, Ublcp1, Thg1l, Mir7239, Trim41, Or2v1, Rnf130, Ltc4s, Zfp879, Zfp354b, Prop1, Zcchc10, Kif3a,
Il13, Gm17334, ENSMUSG00000080768, Gpx3, Fat2, Gemin5, Zfp39, ENSMUSG00000086063, Or2b11, Or2aa1, ENSMUSG00000086536, Shmt1, Dhrs7b, Slc47a1, Zfp287, ENSMUSG00000085532, Hs3st3a1, Mir6406, Gm12305, Cyb5d1, Naa38, ENSMUSG00000086591, Dnah2, Spem2, Dlg4,
Gm12317, Gm12319, Rabep1, ENSMUSG00000096455, Pimreg, Fbxo39, Mir6338, Gm12336, Mir3971, ENSMUSG00000087059, Gm16075, Blmh, Slc6a4, ENSMUSG00000087398, Nsrp1, Mir423, Coro6, ENSMUSG00000077442, Aldoc, ENSMUSG00000085941, Rab11fip4os2, Adap2, Tmem98, 1700071K01Rik, Slfn9,
Slfn8, Hnf1b, ENSMUSG00000080791, Mir5110, Tbx4, Vmp1, Ptrh2, Rad51c, Tex14, Septin4, ENSMUSG00000084796, Mir142b, Mir142, Akap1, 4930556N13Rik, Trim25, Pctp, Hlf, ENSMUSG00000083268, Tom1l1, Abcc3, Acsf2, Gm11514, Igf2bp1, Gip,
Snf8, Ube2z, Hoxb13, Hoxb9, Hoxb8, Hoxb7, ENSMUSG00000075589, Hoxb2, Hoxb3os, Gm11524, Mrpl45, Gm11611, ENSMUSG00000085586, ENSMUSG00000093004, Lasp1, Arl5c, Rpl19, Gm11604, Neurod2, Stard3, 1700003D09Rik, Tcap, Zpbp2, Gsdma, ENSMUSG00000064491,
Krtap4-2, Gm52959, Gm14188, Krtap4-27, Krtap9-5, Gm11561, Krtap17-1, Krt13, Krt19, Krt9, Gm12348, Klhl10, Rab5c, G6pc1, Gm25475, Aarsd1, Ppy, G6pc3, Mir6930, Gjc1, Fam187a, Hexim2, Gm11662, Marchf10, Taco1,
ENSMUSG00000085255, Gm11715, ENSMUSG00000081103, C330019F10Rik, ENSMUSG00000082544, Cpsf4l, Slc38a12, Slc16a5, ENSMUSG00000085651, Armc7, Mir5621, Fbf1, ENSMUSG00000089343, Gm11745, Tmem235, Mir6933, Enpp7, Cep131, Gm11770, 0610009L18Rik, Actg1, Mir6935, Pde6g, P4hb, Dus1l,
Gm11773, ENSMUSG00000111898, ENSMUSG00000111889, BC106175, ENSMUSG00000098314, Platr19, ENSMUSG00000097627, Nbas, Ntsr2, E2f6, Gm48315, Zfp996, Gm49370, Gm40847, Iah1, Gm22766, Gm47385, Gm20472, Gm9318, Gm26211, Gm48897, Rsad2, Dcdc2c, Fam110c, Lamb1,
Pik3cg, Mir5099, Meox2, Gm19563, Heatr5a, Gm47399, Akap6, Gm47552, Ppp2r3c, Prorp, Nkx2-9, Pax9, Sstr1, Fkbp3, Rpl10l, Dnaaf2, ENSMUSG00000113707, Actr10, Gm47555, Rhoj, ENSMUSG00000046580, Mthfd1, Gm47525, Zbtb25, Max,
Gm24070, Gm5654, ENSMUSG00000111933, Gm30025, Cox16, Dcaf4, Gm29361, Papln, Acot1, Rnf113a2, Aldh6a1, Lin52, Vsx2, Gm48573, Arel1, 4732487G21Rik, Esrrb, Angel1, Ahsa1, Vipas39, ENSMUSG00000106561, Gm18827, Gm40893, Gm47196, ENSMUSG00000112999,
Gm40557, Gm10432, Dglucy, Gm20702, Lgmn, ENSMUSG00000086432, Serpina1e, Mir3069, ENSMUSG00000088789, Bdkrb2, Gm16084, Gm2800, Gm15208, Cyp46a1, ENSMUSG00000113396, Slc25a47, Mirg, Gm34785, Lbhd2, Tmem179, Inf2, ENSMUSG00000103898, ENSMUSG00000113231, Gpr132, Mir6941,
Nudt14, Gm9238, ENSMUSG00000114030, Gm48530, Rpl10a-ps2, Gm28155, Gm48869, Mtr, Gpr137b-ps, Gm18878, Gm18856, Tbce, Yae1d1, Gm48778, Trgv3, ENSMUSG00000088989, ENSMUSG00000082396, H4c9, C230035I16Rik, H4c8, Gm11335, H2bc7, H2ac7, H1f4, H2ac4,
H3c2, H4c1, 4932702P03Rik, Hdgfl1, 4921520N01Rik, Prl5a1, ENSMUSG00000113216, 2610307P16Rik, Cdkal1, ENSMUSG00000081905, Foxc1, Serpinb1-ps1, Serpinb9d, Gm25043, Gm6093, Gm47916, Serpinb6c, Tubb2b, Fam217a, ENSMUSG00000114828, Ofcc1, Gm47039, Gm47041, Tmem14c, Gm26877,
ENSMUSG00000085759, ENSMUSG00000089211, Stmnd1, Gm47523, Kdm1b, ENSMUSG00000114810, ENSMUSG00000091383, ENSMUSG00000106200, Gm29787, Gm34022, Gm16578, 5330429C05Rik, Rgs14, Prr7, Dok3, Gm15911, Gm47071, Pitx1, Gm28760, Trpc7, Slc28a3, Gm48397, Gm48582, Gm48116, Gm47602,
ENSMUSG00000102282, Gm47417, Slc35d2, Gm10775, Gm48164, Gm48816, Gm47812, Gm47811, D730050B12Rik, Slc6a3, Slc6a19, Slc6a19os, Rfesd, Gm38349, Gm4936, Gm55122, Vcan, Tmem167, Xrcc4, Snora47, Gm48133, Ankrd31, Mccc2, Smn1, ENSMUSG00000114846,
Adamts6, ENSMUSG00000081277, Gm15289, Gm15286, Gm15287, ENSMUSG00000114418, ENSMUSG00000114715, Gm47558, Gm3252, Gm3264, Cadps, ENSMUSG00000114574, Gm47743, Gm47782, Gm4939, Gm49341, Saysd1, Sec24c, Zfp503, Gm32224, Hesx1, ENSMUSG00000114815, Il17rb, Chdh, Nek4,
Stab1, ENSMUSG00000115311, Galnt15, Ogdhl, Gm15512, Ptpn20, Prxl2a, Gnpnat1, Gm37257, ENSMUSG00000115790, Otx2, Otx2os1, Gm49154, Ccdc198, Armh4, Gm49342, Pnp, Rnase11, Or6s1, Mettl17, Sall2, Trav7d-5, Trav20, ENSMUSG00000115077, Nrl,
Tm9sf1, Gm49747, Tgm1, ENSMUSG00000089840, Zdhhc20, Cdadc1, Mtmr6, Arl11, Gm37820, Gm4131, Gm21021, Blk, Esco2, Scara3, Chrna2, ENSMUSG00000114316, Tnfrsf10b, Egr3, ENSMUSG00000088717, Phyhip, Gm49244, Gm41206, Cysltr2, Gm49131, Gm1587
